guanidinoacetate methyltransferase deficiency
Homo sapiens, DISEASES (Jensen lab), knowledge channel; confidence from 1 to 5

A cerebral creatine deficiency syndrome that is characterized by severe intellectual disability, seizures, speech problems and involuntary movements, has material basis in homozygous or compound heterozygous mutation in the GAMT gene on chromosome 19p13.

Identifier: DOID:0050799
Synonyms: CCDS2; cerebral creatine deficiency syndrome 2; creatine deficiency syndrome due to GAMT deficiency; DEFICIENCY OF GUANIDINOACETATE METHYLTRANSFERASE; GAMT deficiency
Parent terms: is a cerebral creatine deficiency syndrome; is a movement disease; is a Language Development Disorders

Genes annotated directly (1):
- GAMT (guanidinoacetate N-methyltransferase): confidence 5, MedlinePlus
